GCUACAU
Sus scrofa, miEAA, miRBase Seed family mature

microRNAs (2):
ssc-miR-221-3p ssc-miR-222
